Organism: Caenorhabditis elegans
Source: WormEnrichr library RNAi Phenotypes WormBase 2018
Set type: genes associated with a phenotype

Genes (10):
manf-1, F17C8.6, pqn-59, C27D9.1, ima-3, cid-1, ptc-1, imb-3, F21H12.2, nca-2

Gene set: egg size defective early emb WBPhenotype:0000044
